Organism: Homo sapiens
Source: Enrichr library ARCHS4 Tissues
Set type: genes most highly and specifically expressed in a cell line or tissue across uniformly processed public RNA-seq samples
Resource: http://amp.pharm.mssm.edu/archs4

Genes (2311):
PTHLH, CPA6, INSRR, DCDC2B, ANGPTL6, FOXF2, FBLIM1, CLIC4, TECTB, NDOR1, AOC2, RTL9, RFPL4B, ADGRL4, PLK2, CPNE7, EMILIN1, GALNT2, KRT8P4, NUDT18, S1PR3, TCF21, CCDC78, CTBP2P7, TNFRSF21,
PCDHGB9P, PARVA, OR1F1, SH3RF2, DNASE1L2, LRP11, STC1, SLC22A13, SLC25A22, TSPAN17, OLFML3, CD151, NOMO3, HOXB2, PCDHGA3, BACE2, TM4SF1, ARHGAP39, KRT8P46, STK32B, MROH9, ZBTB45P2, PROB1, GDF1, NPAS1,
AKAP12, MTX1LP, SLC38A5, LGR5, TEKT4, RPL23AP60, PTPN21, SLC35E1P1, SLC16A13, ALG1L6P, PCDHGB5, SLIT3, GRIN2D, SNPH, PGF, TRIM47, CABLES1, GGT7, GALNT10, TMEM190, WT1, CALML6, COL17A1, NGEF, PCDHGC3,
CTHRC1, TSSK1B, COL4A1, PEX6, LSM12P1, LINC00265-2P, KCNK2, CALHM3, HS1BP3, GAPDHS, MICALL2, LCN1, SKI, RPL23AP93, SEL1L3, PCDHGB1, ABHD16B, FCRLB, PHF13, RTL3, COL5A2, PGAM1P7, PLXND1, SLC7A1, RIPOR1,
ZNF628, CAMK2N2, SLC12A4, VHLL, COPZ2, BYSL, HIPK4, HSPB7, DIO2, PRSS12, CDH24, ATP6V1B1, EFEMP1, TMEM132E, ADORA2BP1, APOA1, ITGA11, ERF, RHCE, PCGF2, RPSAP41, ENDOD1, CNOT6LP1, GPRC5D, G6PD,
PRPS1P2, TMEM200B, CNTNAP3, SERPIND1, TICRR, ASTL, TP53TG5, TBC1D3P5, YAP1, NCAM2, CBLN3, SMAD6, PTGS1, EVA1A, MAP6D1, ITPKC, PCDH18, CTU1, MDGA1, PTK7, CKAP4, PLCD1, DLX3, CCN4, BMPER,
BMS1P3, SSC5D, PSMD4P1, ISLR2, NAB2, ADIRF, HMX3, AKR1C2, FAM180A, DNMBP, TNFAIP6, TMEM184B, PROZ, CRIM1, ANKRD1, DAW1, SLC39A7, PLXNA3, ADGRB2, TFPI2, MTATP6P16, RNF112, NCR3LG1, HR, TUBBP10,
CTXN1, PRPH2, PLPP7, PENK, ZNF205, SLC35B2, FILIP1L, ZCCHC24, PCDHA6, FBN1, PRSS53, ACTBL2, P3H1, ENO1P4, HS6ST1P1, CENPB, OR7E38P, TNMD, ZNF837, PKDREJ, OR2AG2, RAB32, CREB3L1, SNX18P25, CCDC188,
RPE65, ITGB1BP2, PTPRN, GALNT5, AHRR, RAI14, SMIM43, DPY19L2P5, TMEM54, PDPK2P, SEMA3D, CTU2, GPR176, PDE3A, ADAMTSL5, SPATA25, RARRES1, OR7E12P, FKBP10, ANKRD26P1, ARMCX2, SUGCT, NT5DC2, ZFPM2, RHOD,
AMOTL2, SLC2A9, INSYN2A, MFSD2A, HSD11B1, PCDHGB7, CNTNAP3B, SLC2A3P1, FAM167A, ARHGAP24, PF4V1, FERMT1, HIC1, SEC24A, NFATC4, MYOZ2, CPXM2, RELB, ZNF416, COLEC10, NUDT4B, LGALS1, FOXS1, TSKU, PHLDA3,
FANK1, ZNF598, BEND3P1, BRSK1, JOSD2, BOLA2P2, EVA1C, PRR7, KCTD8, CCDC116, TRAM2, PDZPH1P, TANC1, EGR4, SEPTIN10, SNX25P1, PDLIM7, FOXC1, CHPF, SIX1, MOGS, TSLP, ID1, LRP10, HOXC8,
ARHGEF37, FAM106C, CEP170B, CPLANE2, IL17C, TP53I3, CATSPERQ, EDA2R, FGFRL1, CLEC14A, SERPINH1, URAHP, B3GNT9, CDC20, CALHM2, ZNF319, SNX18P10, SLIT2, IRS1, CYP26C1, PLA2G12AP1, TMEM158, SERPINA5, IFT70A, SNX33,
LDOC1, KRT8P26, CCDC87, COL16A1, KLHL10, CH25H, MYLK2, PTPRH, CLIP3, BDKRB1, SUGT1P1, SLC39A14, BCL2L2-PABPN1, CDR2L, HSPB2, GPC6, MB21D2, PFN1P6, ARL4D, MSX2, TRIM29, ZSCAN20, MEIS3P2, ZNF229, MINAR1,
LMO7, CEP295NL, BNC2, LRFN5, DZIP1L, ADAMTS3, MRGPRX3, RHBDF1P1, CYP11A1, SUFU, GBE1, FNDC1, HPD, MAMSTR, ACKR3, NEURL2, GNG12, ACE2, SNX7, NOMO1, BFSP1, SPR, ZSWIM2, DNAI3, TIMP4,
TVP23C-CDRT4, TGFBI, GXYLT2, CSRP1, NCS1, ECM1, MFAP5, SRGAP2D, PLPP1, REEP4, ADAM12, KRT8P14, MMP1, PID1, COL5A1, PCK2, TSKS, VEGFA, MT1L, CHST3, SLAMF9, PDIA5, FBXL6, MYOF, PRSS23,
NECTIN2, LOX, ZNF300P1, BLID, IL20, NXF4, GDF10, ERVFRD-3, NACC2, ZSWIM4, HTRA3, MAPRE3, PUSL1, KRTAP2-3, GPRC5A, ADAMTSL1, ABI3BP, PTGES, CSF2, IMP3P2, IQSEC2, SYNGR3, FZD8, CHST7, SPOCK1,
CASKIN2, FAM20C, RBMX2P1, CERS1, EPPK1, SH3RF3, PTGER1, PCDHGC5, SEC14L2, TMED10P2, SLC7A11, CDCP1, CSPG4P11, KCNQ5, NTF4, PIGZ, TNFSF4, FGF7, KLC2, GNG11, MEIOSIN, VSIG10L, PDE7B, SLC25A18, ZSCAN12P1,
THBS1, PIEZO1, PYY2, PRRX2, IGFBP5, TCIM, PFN4, GRB14, NFIX, SERPINB12, FZD1, FMOD, ADAMTS15, GJA3, ZDHHC1, GKN1, NXPE2, SESN2, GLT8D2, NFATC1, SLC22A3, CDKN2A, MAGED4, RPL23AP81, ENC1,
METRN, IL13RA2, TUBB3, KRABD3, MN1, TMEM35A, NLGN2, FLNA, ZXDA, CYP24A1, ZBTB45, MFGE8, COL6A3, RRAS, SPATA20, PTBP1P, PIP5K1C, SLC26A10P, PCDHB7, TNFRSF10C, SYNC, FAM114A1, MARK2P9, NRP1, TRPV4,
MGARP, IFITM4P, DRD5P2, CLCF1, TWSG1, SLC12A8, SEZ6L2, PKD1P1, SLC9C1, MRGPRF, SLC45A1, LPAR1, ST6GALNAC4, COL1A2, TATDN2P2, CLMP, THSD1, IFNWP2, PLSCR4, PADI1, GSTT2, ICAM1, B3GNTL1P1, SERPINA9, PLEKHN1,
NDUFB4P8, CDKN2B, SH3BP4, BBOF1, EMP1, NACC1, TRMT61A, PTPRR, HOMER3, SPOCD1, MMP11, PLXNB2, XG, OR51B4, PYCR1, PEAR1, SCNN1D, LDLRAD2, CYMP, NPDC1, EN1, MEIS3P1, KLF5, FOXO3B, PRR15,
MAP1LC3A, ANKRD18B, SERP2, COL6A1, CCDC71, BHLHE41, KCTD11, OXTR, CBR3, FBXL9P, LAMA2, H2BP1, RGS20, SLC16A8, ASPHD1, CSPG4P10, CXCL6, FAM27E3, MYH8, EXT1, TREML3P, SLC18A3, HSPD1P11, ENG, BCL3,
GALNT18, FZD7, FSTL3, HEY2, NRSN2, TRPC4, C1S, SHBG, ANXA10, KCTD16, SYS1-DBNDD2, FST, SNX18P7, GARIN1B, SLC27A4, SPATA9, TMEM129, KLHL17, SLC6A9, PGM5P4, CRAT, SERPINE2, MYH13, ASS1P12, RAB40A,
IFNWP19, SIX4, MSTO2P, FAM53A, VN1R83P, CPA4, PRRX1, HOXC12, CHRNA10, MSL3B, TICAM2, HMOX1, LAMB1, ITGB3, KBTBD11-OT1, AHNAK2, HSPB8, P4HA2, DAG1, KIF26B, PHLDA2, SH3BP5L, LMO7DN, CXCL8, LIPG,
TNFRSF10D, IDUA, FAM167B, IL6, FAM219A, ZNF668, APCDD1L, YY2, TIMP2, CSNK2A3, GPR78, USP35, TRIB3, DYRK3, TLR4, TOB2P1, GSDME, FAM171A2, EPHA5, COL4A2, TRIM32, FEM1AP2, ADAM9, MCC, RND3,
WFS1, ETV2, ENDOG, NTSR1, CAVIN1, TIPE3, PSCA, RHBDL1, PLD2, ALDH1A3, PLEKHG5, TIMP1, RTL8B, PSG4, IL20RB, MYO10, IQCJ-SCHIP1, B4GALNT1, TGM2, LRRN4, ZNF324B, SPARC, HHIPL1, TGFB1, FNDC4,
MXRA8, MRAS, FLNB, SHOX2, LACC1, EFNB1, SLC25A15, OLFM5P, ITGB5, SBSN, DUX4L9, RAI1, ACVR1, LRFN4, BNC1, TMEM198, ADAM19, NT5E, GLI4, TNS1, MTHFD1L, SLC35G6, ZNF132, SRF, MARCHF4,
CCDC74B, RGMB, CBARP, SPATA18, TGIF2P1, RHOJ, CCDC89, NHS, IGSF9B, ARHGEF25, GIPC3, MAGED4B, THBD, FGD1, PTGFR, TAX1BP3, IL17B, PDGFRA, FZD9, SRSF9P1, EDNRA, DHCR7, CHRM4, TPST1, LOXL3,
PGAM5P1, PHKA1, CGB3, NT5C1B, TBX2, PYGB, HES4, TNFRSF11B, SPEM1, CD248, OSCP1, BIVM-ERCC5, PRRG1, MYO5BP2, CCIN, MEF2B, GNL3LP1, CCL11, ITGAV, GATA2, TLCD3A, ADAM21, ELFN2, HAS3, CLIC3,
RASSF8, KRT18P34, NAP1L4P1, MAPK7, PDE10A, FOXF1, LOXL4, ARFGAP1, NUAK1, ANGPTL2, A3GALT2, PLXNA2, LAMC2, METRNL, GPR135, DLX1, PLOD3, SLC25A1P5, SH3RF1, ACTRT3, IGFBP7, ELK1, BEND6, CLDN14, LMOD1,
CDH13, BAG2, EEF1A2, FAT4, ZBTB45P1, KRT8P47, FOXD4, HOXC9, NIBAN2, QRFP, CCND3P1, ZDHHC8, KCNK15, DCBLD2, CSF3, NHLRC4, TMEM63B, KRTAP1-5, NEK7, NAT14, MEX3B, HNRNPA3P9, SKOR2, SPOCK3, PFKP,
PCDHGA9, C1QTNF9B, SAMD11, C1QL4, ADAT3, FBXO10, TXNDC2, TSPAN4, TMEM44, ABHD17C, QSOX1, ATN1, ULBP3, BMP2, ABLIM3, ATP13A2, RAB34, WASF3, RIPK4, IMPDH1P10, CYP2F2P, CCNA1, OSR1, ADRA1D, PITPNM2,
HPS6, ROBO4, GJB5, IGFBP4, TMPRSS9, PKP3, TPM2, COL1A1, MMP10, NPR2, CYP26B1, OCRL, MAFK, ROR1, KLHL25, LRP3, JAM3, F2RL1, ARAP3, GSC, KRT8P12, PRDM6, H1-9P, HSPA12A, AKR1E2,
CICP13, PPP1R14BP3, RRAD, NCEH1, NR2F2, EVC2, THBS3, PTPRB, KRT13, LAMC1, GASK1B, TEAD2, H2BP6, WLS, ADGRL2, PRAF2, CAV2, ADAMTS14, ARSH, IFNA20P, TWIST2, STON1-GTF2A1L, XXYLT1, SPSB1, LAMA4,
PSAT1, PITX3, IL1A, SLC4A2, KRT8P3, KRT86, HTR6, AQP10, PTGS2, SERPINE3, MFAP2, LRRC38, SUSD2, BNIP3P11, STBD1, IL36R, STC2, VIPR1, TBX20, WBP1LP2, FSCN1, PUDPP2, GDF15, FCRLA, CDH10,
GSTM1, CFAP184, EFCAB9, PTDSS2, SPEF1, DNASE1L1, OSR2, PEDS1-UBE2V1, KAZALD1, COL4A6, PCDHB6, PLS3, LRRC32, GATA6, EVA1B, LRRC75B, CHAC1, ALOX12P1, CTIF, CYTH3, FAM43B, LHFPL6, ADM, GGTLC4P, PCDHB15,
LRFN3, NUMBL, P3H3, FAM3C2P, FAM90A20, BGN, YRDC, KRT18P4, ABTB2, ANPEP, NHLRC1, SNTA1, HSD17B1P1, PLCB3, DKK3, FN1, SSR4P1, TPM1, CNOT12, SLC7A5P1, ADM2, RHBDF1, SEMA3F, HTR7, SCX,
PAPSS2, HOXA4, DBIL5P, VIT, SUSD1, NECAB2, PLAUR, MYRF, SLC9C2, FAM86JP, LBX2, NDST1, SVEP1, TXNRD3, KRABD1, ZNRF2P1, FRMD5, SLC4A11, S100A16, POSTN, IPO4, CYS1, FAM131C, GTF2IP5, RAG1,
DSP, SPA17P1, TOR4A, CALU, SERINC2, SLC4A9, KLHDC7B, SNAPC2, TIMM8AP1, ISLR, MON1A, KIF7, ELOVL4, CDC42EP2, GOLGA6L3P, GDF6, CST2, COL13A1, OSCAR, SNRPCP11, ATF5, PSPHP1, MPP2, MAPK11, ZPLD1,
POM121B, FZD2, PPIC, TSPO, DEXI, C1GALT1C1L, THY1, ARSI, FNDC10, SLC9A5, DAB2IP, STRA6, OR13E1P, SNED1, HOXD4, SLC39A2, QRICH2, KCNG1, XBP1P1, EBF3, ATP13A3, INCA1, MMP12, P4HA3, CDK15,
NPAS4, SDHDP6, PCDH7, GRK5, SLC41A1, MYO1C, EPHB2, EGFR, ACTG2, SPACA4, ZC3H12A, ARHGEF28, SLC35A2, MYADML2, SHISAL1, FIBCD1, EVX2, SMCO3, UBE2FP1, PLPPR2, SLC16A3, ADAM23, PORCN, FGF5, GPR39,
MAST2, ALOXE3, PRKG1, PALM3, PCDH1, NXPH3, TMEM102, OR1H1P, B4GALT7, CXCL2, AADACL4, B4GALNT4, HSPB6, AADACP1, CCNQ, HOXC5, BAK1P2, CRLF1, THAP10, FOXD1, BAMBI, ANGPTL1, CTF1, CFB, ZNF469,
MYH15, CXCL3, FAM163A, ROS1, EPYC, LGR4, RAET1G, HS3ST3A1, SMAD3, PLBD2, UBTD1, TMTC2, CYP2T3P, SNAI2, ARHGEF17, ST3GAL4, CAPNS2, TSSK2, PRR23D1, CNTNAP3P2, ZNF865, SH2D5, NPPC, ATP5MF-PTCD1, CDH2,
PAPPA2, VCAN, MEGF6, ACOX2, ADAMTS1, OR5C1, ITM2BP1, APOBEC3B, LAGE3P1, GPR68, LMF1, BCRP8, SLC22A14, FSCN2, KDELR3, CYP2D8P, PLPP4, LTBP2, SLC34A3, PSG5, KIRREL1, PTGER4P2, NGFR, NPB, TMEM187,
AFP, IGFBP6, SPESP1, TM6SF2, SLC66A1LP, DKK1, DDX11L1, SHISA3, BMP1, ARR3, CDR2, ANGPTL4, RAB3A, DAGLA, HCG4P5, PAICSP1, B9D1, IL33, DEFB109D, SPTLC1P1, MMP17, HEPH, SRP68P2, RAD21L1, ANTXR1,
CDH5, KLF16, RFNG, ALDH4A1, GPR179, COL12A1, ME1, LRRC15, BMP6, FRMD6, MYPOP, NOTCH3, GPER1, MRPL9P1, SORBS3, TLX1, RNF225, ST6GALNAC4P1, GPR161, PANX1, COL4A5, UBQLN4P1, INSYN2B, TXNDC5, CGB1,
P4HA1, KRT17, MTCL1, PKD1L1, ANKRD61, PLAC1, PCDHB5, EPGN, ANO7, DVL1, CAV1, VWA1, DIRC1, ULBP1, CEP170P1, MAMDC2, HYAL3, TNFSF18, SEMA3A, TNFAIP3, ASB1, TEKT4P2, GJA1, FLRT1, SEC14L1P1,
LOXL1, GKN2, SERPINH1P1, TBC1D16, CDC50CP, SERPINB2, LRRC71, MPC1L, VAX2, PAMR1, TMEFF1, TGFB2, TRHDE, TAFA3, TEX22, DHRS3, DMRT2, RNF224, NUDT4P2, OTOGL, CCND1, OMP, KCTD5, AVEN, NAGS,
NR1D1, PDE5A, TGFB1I1, CYP1A1, LAMB3, CCDC71L, MSX1, DRP2, TMEM233, KANK4, CNTN3, HMGN2P5, DYNLT4, P2RX6, AOC3, ARID3C, FAM86LP, PCDHGA11, RDH10, NUTM2A, MYL9, UNC5B, CANT1, H3P4, HSD3BP5,
PKDCC, SP6, MMP2, COL22A1, SMOX, RHOQP1, C1GALT1P2, UCN2, MTMR11, RPA4, GLIS1, BEND3P3, HGH1, PHETA2, ARL2-SNX15, TAS2R42, CORT, NANOS3, GEM, CACNA2D1, SMAD7, LYNX1, CYP2S1, PPM1AP1, MEIS3,
AMH, GLI1, SUPT20HL1, USP17L7, OPN1SW, MYOZ1, SLC52A2, IER3, HGF, FNDC7, LRP1, BCAR3, ALX3, VTN, GPR156, KRT33B, TSHZ3, SELENOM, HPX, GLIS3, GATA4, BOK, SLC22A31, C1QTNF1, SLC4A3,
MAP3K6, GABRB1, ERFE, ISCA1P4, RPL29P19, TEAD3, EPHA2, EHBP1L1, GPX8, NNMT, IGFBP1, SEC16B, CALD1, SELE, ABL1, SLC38A12, ADAM15, ZNF358, MID2, ACKR4, EXT2, CLEC18B, S1PR5, VANGL1, VSIG8,
PLAU, SH3D19, ZNF280A, AJUBA, TNFAIP1, IFNE, GUCA1B, ZNF175, ACTG1P3, WWC2, FURIN, CST4, SGMS2, PCOLCE, NYAP1, PXDC1, MYH16, PAQR9, CACNB1, KRT80, OR5BA1P, SULF1, CARM1, STAC, DPYSL3,
TEAD1, ZNF214, TESK1, SLC1A5, C1R, AK4P1, CEP55, KRT87P, ARHGAP23P1, NTM, FGF21, LRRC59, ATOSB, EHD3, MYOCD, FGF1, ZFP69B, FAM86GP, SPATA31F1, TLN2, GTF2IP23, RPS3AP2, FOXC2, WFDC3, NPHP4,
PTGFRN, RXFP1, COL18A1, H2BP2, FAT1, PCDHA3, RARG, SRPX2, ATP6V0A4, KLF17P2, TBC1D3H, SRP68P1, CD276, GFRA3, PCED1CP, RUMY3, VASN, NBL1, SCARA5, NR2F1, AKT1S1, ADAMTS12, POPDC3, TMEM115, RASA4DP,
MMP16, LNP1, ARHGAP42, FHL3, QSOX2, RBPJL, ZBTB12, ADAMTS2, GJD3, NPPB, CACYBPP3, APLN, SERINC4, THAP8, SMTN, POLRMTP1, ITGBL1, TTYH3, UBE2CP2, SLC16A2, COXFA4L2, OR6E1P, HSF2BP, CTAGE1, PLAC9,
GAPDHP52, HIGD1AP11, RAB7B, ATP5MC1P4, TBX18, GLI2, LHFPL2, AADACL2, CCDC110, GPR4, ACTN1, ID3, ACTL10, STS, KCND2, NPW, CASTOR1, MMP19, NPR3, FSIP1, CEL, ERRFI1, SDF4, CST1, TMEM200A,
DYRK1B, KRTAP5-11, FIBIN, HYAL2, COL7A1, GIP, LOC102724560, ECE1, MSH4, TCAF2P1, MSC, PDLIM4, EGR3, ASIC1, SPDYE12, DCBLD1, HNRNPA1P33, HAND2, KCNU1, PCNX3, PPP1R14B, KCNJ8, FOXL2, TMEM47, IMPDH1P6,
PPP1R3C, VEGFC, SFRP1, FAM187A, BICC1, GAS2L1, NLRX1, MAB21L2, ST3GAL1P1, SLFNL1, GP5, RARB, RUSC2, ZBTB12BP, ZNF512B, PTPRU, CACNG7, AMTN, PNCK, HSPB1P1, CHADL, PROSER2, FOXL1, TPI1P2, EVC,
RECK, PCDHGB2, SPRY4, SLC22A2, FOXE3, TFAP2D, SPRED3, TYRP1, IMPDH1, ZNF185, ACOT1, IKBIP, ACTC1, FJX1, DIRAS3, DHX40P1, OR1J2, CUEDC1, ZNF705G, MMP23B, MATN4, SPATA2L, NACAD, KCNS2, CSMD2,
IL33R, ADAMTS6, PDZRN3, E2F7, MOV10L1, PDC, PDGFC, CYP19A1, POGLUT2, CNRIP1, NAV2, TRPA1, TEAD4, RTEL1-TNFRSF6B, NPY4R, CEMIP, CHST14, SLC2A10, PANX3, TAGLN, NR4A3, RPL7AP28, SDC1, TTLL11, NMNAT2,
POFUT2, HHIP, SFRP4, NPY4R2, NECAB3, MTATP6P15, SNAPC4, PRB3, MLF2, TMPPE, MOXD1, CSF1, IPPK, FOXD4L4, PRKD1, PTPRQ, OAF, FDXR, VPS37C, CDRT15P1, KRTAP4-12, VIP, BCL9L, AOX1, HAPLN1,
SPRY2, UPK2, LYPD1, MARCHF10, ANO3, EDN1, ZNF503, TMEM214, DOK4, TATDN2P3, TMEM240, SPRN, LMF2, PSG7, CCL7, OR1J4, OR1B1, ANKS6, SMO, DUSP8P5, ANKRD53, KRT34, SLC25A1P1, EGFLAM, CDC42BPB,
DDX11L2, YAP1P1, CSPG4, CRIP2, NUTF2P2, GPR75, RPS6KA4, SSH3, FLNC, NQO1, CHPF2, GLRB, INPPL1, PCDHGA12, MGP, FOSL1, SLC9A1, NID2, TMPRSS6, SLC45A3, RPL23AP92, ACVRL1, OR2C3, TOM1L2, HEG1,
ANKDD1B, DAB2, EDIL3, ADORA2B, DOK5, ATP8B2, PMS2P10, HMCN1, HTATSF1P2, CDH16, CDC42EP1, CCN1, WIZ, UAP1, FBLN2, CXCL12, TBX22, RAB43, KRT7, TAF7L, NLRP10, PHEX, GREM2, ARTN, ANTXR2,
CDKN1A, CBS, PACSIN3, PARP3, COL8A2, ARHGAP23, RPS15AP36, MEX3D, TMEM185B, GARIN5B, HTRA1, CUL7, STXBP6, MYEOV, CGREF1, VSTM2L, MYCT1, CD274, CCDC33, PLA2G4A, TFAP2A, ZFPM1, FGF16, ITGB1, TSPAN8,
SOX17, UST, FOXD4L6, TRIM62, PPAN-P2RY11, B4GALT2, KRT8P50, PTGIS, HRAS, KITLG, CACNG6, METTL27, CXCL5, GUCY2F, B4GALT1, ATP10A, SLC10A3, RAPH1, DUSP15, OR7E13P, TRABD2B, AVPI1, RFX8, ADAM33, NHERF2,
ADAMTS13, STARD13, CT45A11P, MTCL3, TICAM1, THBS2, STX1A, GPR3, HIRA, GJA5, FGF14, GABRR2, BAG3, ZFP41, HSPD1P16, ZKSCAN8P1, PLOD1, FBXW11P1, MEDAG, SEC61A1, RPL38P3, GTF2H4, TBX15, AWAT2, CYGB,
PCOLCE2, CGB7, MYH1, MNMIP1, PPARD, DUSP14, SLC6A15, MFAP3L, PRSS35, HYI, SMIM10, TNFSF9, FHOD3, NXPH4, STEAP3, ABCA4, RAP2CP1, KDM4D, ICAM5, ADGRF4, CMKLR2, P3H4, SMPD1, TREX2, SERPINB8,
EHD2, PCDHA7, H3-7, IGFBP3, CCDC80, ZNF703, KRT8P23, PPDPF, IFNA13, FAM27B, MTCO2P15, JPH2, DRD2, ITPR3, ADGRA2, MSRB3, CILP2, OTUB2, FBXL22, CYP27B1, F2R, SERPINE1, EPDR1, PERM1, MTCO1P28,
SNX18P1Y, S100A2, CCN2, ZNF287, RAB11FIP5, GCKR, ALDH1L2, BIRC7, SMIM2, BHLHA15, UCHL1, RETSAT, ACTL8, B3GALT6, PLEC, SHANK1, ZNF560, MATN3, GFPT2, SLC26A1, F2RL2, F8A3, PCDH10, MARCHF3, SHC1,
COL5A3, MYO7B, MPP3, RPS6KA2, PIANP, TCAF1P1, KDR, RAB23, TOX2, OPLAH, CORO6, NEK10, PLAT, SERPINA3, PRR16, HSFX1, DUSP5P1, MOCS1, DDIT4L, INHA, NTN3, LARP6, SEMA7A, RHCG, PTGES3L-AARSD1,
DGKQ, NLRP14, GARIN1A, SLC7A5, LURAP1L, KHSRPP1, PFKFB4, FOXD4L3, SNAI1, VAV2, INTS5, LAYN, PTCHD3P1, CPZ, RXFP3, TNS2, IL1R1, HCG4, CIMAP1C, P3H2, PRSS3, EFEMP2, HASPIN, PRICKLE2, ARSJ,
CCL26, WNT9A, SACK1G, PTX3, ANG, DOLK, HAS2, AZIN2, SIX2, CHSY3, LRRC73, ATOH8, PDGFRB, GRB10, FERMT2, NXF3, SPHK1, MARVELD1, KIAA1549L, DPP4, EXTL1, GPR153, RRAS2, CCNP, YKT6,
MLLT1, MRC2, SUPT20HL2, GALR2, CHRNA9, GOLGA2P10, MAFIP, ZNF777, DLX2, AKR1B10, DENND10P1, OR2S2, TMEM256-PLSCR3, ZSWIM5, PELI3, IFNA1, CA9, ITPRIP, ETV4, HRNR, KRT9, SLC2A4RG, TEX14BP, AXL, CATSPERT,
CLTCL1, MTND1P36, KY, SRPX, LHX9, ASPN, SH3PXD2B, CDH11, NECTIN3, GPC1, XPNPEP2, AKR7A2P1, AFAP1, BICD1P1, SHC3, PRCD, GABRE, CDR1, FBLN5, ZNF408, CCDC192, TNFRSF10B, GADD45A, NRG1, CERCAM,
CCL2, ADRA1B, CNN1, RNASE4, ADAMTS18, ACOX3, KRT18, SEC24D, MTCO3P15, GPAA1P1, MST1P2, SLC1A1, DACT1, MFAP4, ACTA2, ADAMTSL4, ANKRD52, PDCD1LG2, WNK4, CCDC134, DDR2, MBLAC1, PI16, DGKI, SPATC1L,
IL11, CLEC11A, NPAS2, GDF5, AK3P5, LAMB2, SLC35C1, PODN, ZNF444P1, KRT8P18, GLIS2, HCN2, OSGIN1, MTND4P9, SLC6A8, SLC9A3P3, CCDC190, LIF, HHIPL2, OXCT2P1, IL37, ASAP2, UFSP1, CRABP2, CLCA2,
GNB3, MT1E, CXCL1, GALR3, VPS37D, FER1L6, NID1, FAM25EP, ZNF239, FKBP9, MAP1A, TMEM132A, NAGLU, FRMPD4, FAM89B, GPSM1, DFFBP1, OR10AE1P, SH2D4A, DPY19L2P3, SLC6A17, HOXA11, CCDC85A, TIMP3, RAB27B,
LRP4, IQCH, FZD6, GJC2, ZP1, PXDN, TECTA, MC1R, LTBP1, ITGA3, SCAF1, TRIM3, INAFM1, TSSK5P, PAPPA, TRIM55, RCC2P7, COL3A1, MESP2, PALM2AKAP2, SOAT2, TGFBR3L, SUSD5, KLHL29, HSPG2,
KLHL11, FBXL7, TMEM117, MT2A, THSD4, GPR150, SSC4D, ZFHX4, BAIAP2L2, FSTL1, MROH2A, SRM, CYP1B1, TMED7-TICAM2, CAVIN3, ZNF697, HMGA1P8, GGN, VEPH1, PGAP6, BDKRB2, TBX3, MTND2P26, STEAP1B, CCNO,
ATE1OSP, PERP, IGLV5-52, PRDM8, NANOS2, CTBP2P8, CAPN5, CPTP, DIRC3, KCND1, TRL-AAG2-3, HAND1, CCDC74A, PLN, LCAT, RCN3, DAPK3, SGCG, SEMA3C, NR2F6, SACK1H, MICAL2, ZNRF2P2, ACER2, SDSL,
RPSAP70, ZFYVE9, MT1A, C9, SLC1A7, MUC1, PRKCG, CYSRT1, LIMS2, PKD1, IER5L, TSPAN9, FHL2, TBC1D2, CICP14, INHBA, TSSK6, ELF4, SHISA4, ADAMTS7, SPRED2, LRRC37A15P, KLK14, RBM24, EPS8L2,
GAS6, SOST, PPFIA4, FGF2, ABCA1, BCAR1, TPBG, CORO2B, IL1B, LXN, ANKRD34A, FNDC11, PLXNA1, RAVER1, FAM156B, RASL11A, FBXW10B, RNF39, STEAP1, ADAMTS10, DUX4L51, MUC12, NGF, NUS1P1, PIWIL4,
PLXNB3, TENT5B, CFH, COL4A4, ECSCR, AMIGO2, MFRP, PANX2, P4HB, PLAC8L1, PCDHGB4, ZDHHC9, ENTPD7, ZNF705D, FBXW9, LRRC8E, ANXA8L1, PTX4, TMEM171, PSKH1, FAP, HRCT1, SLC2A6, AADAC, PRRT4,
PLA1A, DPY19L1, AURKC, GYS1, ZNHIT2, ADM5, GSTT2B, GPR17, HTR2A, AP1S1, CCL20, CNTF, C1QTNF5, FTH1P15, TMEM121, SH3PXD2A, TLCD1, BDNF, MYADM, SOD3, INHBE, SLC9B2, NES, ITGA2, CICP22,
SLC22A1, FAM171A1, A4GALT, SSTR1, GPRC5B, LATS2, RIN1, SRXN1, TMEM204, XYLT1, RGS4, H2BC20P, ULBP2, FGF18, ADCY6, ITGA5, TMX2P1, LLGL1, PCDHGA2, YBX1P5, LRRC46, KRT8P42, TMEM59L, KCTD15, NCLN,
THEM7P, PCDHGA7, SYNPO, UBA52P6, PRR23D2, PHKA1P1, CHST1, MGAT4B, IZUMO1R, ITGB1P1, TP53TG3D, ISOC2, OR1Q1, TEK, GRHL3, ENPP7P12, MMP14, CEND1, FAM9A, SLC35E4, AEBP1, CAVIN4, PVR, CT62, IRX5,
ROBO1, CDK20, FLG, PROCR, FAM186B, PCDHB10, ZBTB47, CA12, ARHGEF16, WNT2, LOXL2, DLL3, MYL7, IL17D, OPTC, FZD4, RPSAP52, SCARF2, CNGA3, GCAT, GAL3ST2, SULT1E1, KRT8P33, RAB40AL, NKAPL,
NLRP3P1, KRT16, TAS1R3, AXDND1, FAM43A, SCARA3, HBEGF, ALPK2, WDR88, EPAS1, TMEM200C, MET, HOXC4, PDE4A, CCDC68, RHOQP2, ZNF804A, SPAG4, WWTR1, TGFBR2, ATAD3A, HCG9P5, PLOD2, ARHGAP20, SLC39A13,
TWIST1, CCDC102A, KIAA1755, PCBP4, JAG1, ENPP7P4, ECEL1P3, KRT3, PCDHGA4, LAMA5, PLEK2, LIMS4, PI4K2A, RASD2, MCTS2, KLHL38, CDC42EP5, KCTD17, PCSK9, SYDE1, HAS1, MESTP3, TNFRSF12A, SHB, PTPRF,
RBPMS, LRRC17, SPEG, ESM1, KRT81, SIX5, TUBB6, TENM2, ABCG4, GTF2IP14, MAMLD1, CNTNAP1, PPP2R5B, SLC7A2, S100A3, RHOC, TRAF4, FAM86HP, ARHGAP10, CFAP58, COL6A2, EVI5L, OSMR, ISM2, GALNT12,
AKR1C1, TGM1, NRBP2, TUBB8P1, HSPA8P15, FBXL21P, RAB3IL1, PCDHGB3, OSBPL5, NOMO2, AGRN

Set: VASCULAR SMOOTH MUSCLE
